Gene list: Generalized aminoaciduria
Species: Homo sapiens
Database: Enrichr library DisGeNET
Set type: genes associated with a disease
Resource: https://www.disgenet.org

Genes (9):
FAH DGUOK CTNS CYP27B1 ETFB SLC34A1 SLC2A2 ETFA ETFDH
